FAM170A
Homo sapiens, Enrichr library BioPlex 2017

Set type: proteins that physically interact with the named protein or belong to its complex
Resource: http://bioplex.hms.harvard.edu/

Genes (12):
- ESS2 (ess-2 spliceosome associated protein)
- USP7 (ubiquitin specific peptidase 7)
- CSNK1A1L (casein kinase 1 alpha 1 like)
- MIER1 (MIER1 transcriptional regulator)
- CSNK1A1 (casein kinase 1 alpha 1)
- SPC24 (SPC24 component of NDC80 kinetochore complex)
- VAPA (VAMP associated protein A)
- VAPB (VAMP associated protein B and C)
- QSER1 (glutamine and serine rich 1)
- SPC25 (SPC25 component of NDC80 kinetochore complex)
- ZNF358 (zinc finger protein 358)
- NDC80 (NDC80 kinetochore complex component)
